Endothelins
Mus musculus, NCI-Nature Pathway Interaction Database, Enrichment Map gene sets

Note: members projected from human orthologs

Genes (61):
- Gnai1 (G protein subunit alpha i1)
- Adcy7 (adenylate cyclase 7)
- Crk (Crk proto-oncogene, adaptor protein)
- Cysltr1 (cysteinyl leukotriene receptor 1)
- Col3a1 (collagen, type III, alpha 1)
- Hras (Hras proto-oncogene, GTPase)
- Map2k2 (mitogen-activated protein kinase kinase 2)
- Adcy3 (adenylate cyclase 3)
- Mapk3 (mitogen-activated protein kinase 3)
- Akt1 (Akt serine/threonine kinase 1)
- Map2k1 (mitogen-activated protein kinase kinase 1)
- Ptk2b (PTK2 protein tyrosine kinase 2 beta)
- Gnai2 (G protein subunit alpha i2)
- Trpc6 (transient receptor potential cation channel, subfamily C, member 6)
- Rhoa (ras homolog family member A)
- Raf1 (Raf1 proto-oncogene, serine/threonine kinase)
- Mapk14 (mitogen-activated protein kinase 14)
- Edn2 (endothelin 2)
- Ednrb (endothelin receptor type B)
- Slc9a1 (solute carrier family 9 (sodium/hydrogen exchanger), member 1)
- Edn3 (endothelin 3)
- Bcar1 (breast cancer anti-estrogen resistance 1)
- Fos (Fos proto-oncogene, AP-1 transcription factor subunit)
- Pla2g4a (phospholipase A2, group IVA (cytosolic, calcium-dependent))
- Prkca (protein kinase C, alpha)
- Gnaz (guanine nucleotide binding protein, alpha z subunit)
- Plcb3 (phospholipase C, beta 3)
- Adcy1 (adenylate cyclase 1)
- Jun (Jun proto-oncogene, AP-1 transcription factor subunit)
- Gna14 (guanine nucleotide binding protein, alpha 14)
- Slc9a3 (solute carrier family 9 (sodium/hydrogen exchanger), member 3)
- Plcb1 (phospholipase C, beta 1)
- Mmp1a (matrix metallopeptidase 1a (interstitial collagenase))
- Adcy6 (adenylate cyclase 6)
- Prkcq (protein kinase C, theta)
- Edn1 (endothelin 1)
- Plcb2 (phospholipase C, beta 2)
- Gna11 (guanine nucleotide binding protein, alpha 11)
- Adcy8 (adenylate cyclase 8)
- Prkch (protein kinase C, eta)
- Adcy5 (adenylate cyclase 5)
- Prkcd (protein kinase C, delta)
- Gnaq (guanine nucleotide binding protein, alpha q polypeptide)
- Prkce (protein kinase C, epsilon)
- Col1a2 (collagen, type I, alpha 2)
- Jak2 (Janus kinase 2)
- Adcy2 (adenylate cyclase 2)
- Prkcg (protein kinase C, gamma)
- Cysltr2 (cysteinyl leukotriene receptor 2)
- Prkcb (protein kinase C, beta)
- Gnai3 (G protein subunit alpha i3)
- Src (src proto-oncogene, non-receptor tyrosine kinase)
- Adcy9 (adenylate cyclase 9)
- Adcy4 (adenylate cyclase 4)
- Gnao1 (guanine nucleotide binding protein, alpha O)
- Gna15 (guanine nucleotide binding protein, alpha 15)
- Rac1 (Rac family small GTPase 1)
- Mapk1 (mitogen-activated protein kinase 1)
- Ednra (endothelin receptor type A)
- Mapk8 (mitogen-activated protein kinase 8)
- Gna12 (guanine nucleotide binding protein, alpha 12)
